# Zc3h12d

Organism: Mus musculus
Source: miEAA, miRTarBase mature

microRNAs (8):
mmu-miR-466f-3p, mmu-miR-329-3p, mmu-miR-466q, mmu-miR-466o-3p, mmu-miR-466n-3p, mmu-miR-466m-3p, mmu-miR-362-3p, mmu-miR-466i-3p
